Organism: Caenorhabditis elegans
Source: Alliance of Genome Resources disease annotations
Evidence codes: IEA electronic annotation

Associated genes (1):
- plag-15 (PhosphoLipase A2 Group): implicated via orthology, IEA based on LCAT (Hsa), Lcat (Mmu)

Disease: Norum disease
An autosomal recessive disorder of lipoprotein metabolism caused by mutation of LECITHIN CHOLESTEROL ACYLTRANSFERASE gene. It is characterized by low HDL-cholesterol levels, and the triad of CORNEAL OPACITIES; HEMOLYTIC ANEMIA; and PROTEINURIA with renal failure.
Identifier: DOID:1391
Synonyms: alpha LCAT deficiency; alpha Lecithin Cholesterol Acyltransferase Deficiency; dyslipoproteinemic corneal dystrophy; FED; Fish Eye Disease; LCATA Deficiencies
Parent terms: is a hypolipoproteinemia; is a Hypoalphalipoproteinemias
